Organism: Drosophila melanogaster
Source: Alliance of Genome Resources curated wild-type expression
Further genes annotated only to more specific terms: 532

Genes expressed here (8):
- toe (twin of eyg): (embryonic stage 10, RNA in situ) PMID:18275947
- HLH54F (HLH54F): (embryonic stage 10, RNA in situ) PMID:19270399; (embryonic stage 8, RNA in situ) PMID:19270399; 1 more
- btd (buttonhead): (embryonic stage 9, in situ reporter) PMID:14561634; (embryonic stage 11, in situ reporter) PMID:14561634; 1 more
- disco (disconnected): (embryonic stage 11, RNA in situ) PMID:1901263; (embryonic stage 14, RNA in situ) PMID:1901263; 2 more
- rho (rhomboid): (embryonic stage 16, in situ reporter) PMID:20478292; (embryonic stage 11, in situ reporter) PMID:20478292
- amos (absent MD neurons and olfactory sensilla): (embryonic stage, RNA in situ) PMID:10707972; (embryonic stage 10, RNA in situ) PMID:10707973
- eyg (eyegone): (embryonic stage 10, RNA in situ) PMID:18275947
- tsh (teashirt): (embryonic stage 11, in situ reporter) PMID:2558049

Structure: abdominal segment
Metameric subdivision of the abdomen.
Identifier: FBbt:00000021
Parent terms: is a segment; part of abdomen
Child terms with annotated genes: embryonic abdominal segment (56); larval abdominal segment (175); adult abdominal segment (65); abdominal adult muscle precursor cell (6); abdominal neuroblast (22); abdominal neuromere (45); terminal segment (340); anterior abdominal segment (124)
